hsa-miR-631
Homo sapiens, Enrichr library miRTarBase 2017

Set type: experimentally supported targets of a microRNA
Resource: http://mirtarbase.mbc.nctu.edu.tw/

Genes (51):
ADM2, ANKRD27, ANO6, ARL8B, ATG9A, BTG2, CDC34, CEBPG, CKAP2L, F2RL2, GMEB2, GPRC5A, HNRNPAB, HRK, ITGA3, KITLG, LRWD1, MAFG, MAT2A, MIDN, MTRNR2L11, MTRNR2L4, PABPC1, PABPN1, PARVA,
PDZD8, RNASEK, SCD, SFMBT2, SLC38A5, SLC7A5, SMAD4, SULT1A1, SUMO2, SYNCRIP, SYTL4, TBC1D19, TGFB2, TMEM239, TOR3A, UBE2C, WBP2, WDCP, WDR45B, YWHAB, ZAP70, ZER1, ZNF449, ZNF526, ZNF689,
ZNRF3
